Gene list: Pex26
Organism: Homo sapiens
Source: Harmonizome dataset InterPro Predicted Protein Domain Annotations
Set type: protein domain
Association: protein-protein domain associations by sequence similarity to domain signatures
Measurement: association by computational motif search
peroxisomal biogenesis factor 26. This gene belongs to the peroxin-26 gene family. It is probably required for protein import into peroxisomes. It anchors PEX1 and PEX6 to peroxisome membranes, possibly to form heteromeric AAA ATPase complexes required for the import of proteins into peroxisomes. Defects in this gene are the cause of peroxisome biogenesis disorder complementation group 8 (PBD-CG8). PBD refers to a group of peroxisomal disorders arising from a failure of protein import into the peroxisomal membrane or matrix. The PBD group is comprised of four disorders: Zellweger syndrome (ZWS), neonatal adrenoleukodystrophy (NALD), infantile Refsum disease (IRD), and classical rhizomelic chondrodysplasia punctata (RCDP). Alternatively spliced transcript variants have been identified for this gene. [provided by RefSeq, Dec 2010] (NCBI Entrez Gene Database, 55670)
Link: https://www.ebi.ac.uk/interpro/entry/IPR010797

Genes (1):
- PEX26 (peroxisomal biogenesis factor 26)
